Compound: CHLOROPROCAINE
Species: Homo sapiens
Database: Probes & Drugs

Targets (20):
- ATP1A1 (ATPase Na+/K+ transporting subunit alpha 1): blocker
- CHRM2 (cholinergic receptor muscarinic 2): cellular pActivity 4.54
- CHRM3 (cholinergic receptor muscarinic 3): biochemical pActivity 4.75
- CHRNA4 (cholinergic receptor nicotinic alpha 4 subunit): biochemical pActivity 4.6
- HRH3 (histamine receptor H3): biochemical pActivity 5.4
- HTR2C (5-hydroxytryptamine receptor 2C): biochemical pActivity 4.77
- HTR3A (5-hydroxytryptamine receptor 3A): biochemical pActivity 4.96
- KCNH2 (potassium voltage-gated channel subfamily H member 2): biochemical pActivity 4.96
- MAOA (monoamine oxidase A): biochemical pActivity 5.1
- SCN10A (sodium voltage-gated channel alpha subunit 10): blocker, inhibitor; drug target
- SCN11A (sodium voltage-gated channel alpha subunit 11): blocker, inhibitor; drug target
- SCN1A (sodium voltage-gated channel alpha subunit 1): blocker, inhibitor; drug target
- SCN2A (sodium voltage-gated channel alpha subunit 2): blocker, inhibitor; drug target
- SCN3A (sodium voltage-gated channel alpha subunit 3): blocker, inhibitor; drug target
- SCN4A (sodium voltage-gated channel alpha subunit 4): blocker, inhibitor; drug target
- SCN5A (sodium voltage-gated channel alpha subunit 5): blocker, inhibitor; drug target
- SCN7A (sodium voltage-gated channel alpha subunit 7): blocker, inhibitor; drug target
- SCN8A (sodium voltage-gated channel alpha subunit 8): blocker, inhibitor; drug target
- SCN9A (sodium voltage-gated channel alpha subunit 9): blocker, inhibitor; drug target
- SLC6A3 (solute carrier family 6 member 3): inhibitor
